# CLOCK (clock circadian regulator)

Organism: Homo sapiens
Source: ChEA3 tissue library, pancreas
Content: genes co-expressed with the factor in samples of this tissue

Co-expressed genes (300):
APC, AKAP11, CSRNP3, MTMR7, RAB3GAP2, WDFY3, PGR, ENAM, USP34, UBR3, PAK3, ST18, UNC79, TMOD2, PEG3, TMED8, TMEM178B, MAP2, FAM135A, RAB3C, ST8SIA3, PDE3B, RNF150, NMNAT2, SKIC3,
SLC7A2, CACNA1D, CYP4V2, ATP9A, NF1, HS6ST3, LONRF2, NLGN1, ELAPOR1, ARFGEF3, FNDC3A, ENPP1, WDR7, VPS13C, BLTP1, ARHGEF12, ZBTB41, NRCAM, SOX5, JAKMIP2, MYO3A, NR3C2, PEG10, STAM2, ENPP2,
ARFGEF1, LNPEP, GPR75, PDE4DIP, NRXN1, TRIM2, RAB3B, TMEM236, TRPM7, CREB3L2, STXBP1, ITPR1, ZNF81, MYO5A, GABRB3, FRY, PLPPR4, RGS7, EPB41L3, KLHL42, COG6, ETV1, PREPL, FAP, KIAA0319,
ATG2B, STXBP5, MAPK10, PAPPA2, GALNT13, DMXL2, NOL4, NBEA, PRR14L, LIG4, ANKRD17, GRIA3, ELL2, SYNJ1, TBC1D30, PCLO, NAV1, GRIK2, CERKL, LRRTM2, FGF12, CTA-246H3.8, SSR1, AFF4, TIAM1,
SIK2, ESRRG, PARM1, KCND3, GRK3, TNKS, DNAJC6, NFASC, ZFP3, PTK2, AP1G1, ARFGEF2, MIGA1, FITM2, SOS2, PDK3, SCN3B, PDZD8, AMMECR1LP1, KCNJ6, LCORL, ZSWIM5, SEPTIN3, SETBP1, MON2,
PCM1, HCFC2, CNTN1, FRRS1L, PLCXD3, KLHDC10, SEMA5A, SLC4A10, INA, KL, SNX13, POLK, TP53BP1, VWA5A, ASTN1, MLIP, SNAP91, EYA3, FAM120C, NALCN, ATP10D, RALGAPA1, MYCBP2, A1CF, PRLR,
CHM, UNC13A, RAPGEF4, GRIA2, HTR1F, BRAF, CADPS, GCH1, NSF, EFCAB14, PCNX1, XRN1, SEC24B, PDS5B, SLC7A14, GNAI1, SEMA3E, PAPSS2, SPG11, SMARCA2, KCNB2, FMN2, DENND4C, LATS1, NCOA1,
TNR, TOM1L1, RANBP2, PDZD2, NHLRC2, ZNF407, MAP1B, HYDIN2, CA10, CPNE3, BMPR2, ASH1L, ANKEF1, CACNB2, PHF3, TTC21B, RTN1, AFF1, CLASP2, VPS13D, MBOAT4, DENND4A, ZNF641, SEC24D, NEBL,
GPRASP3, SAMD12, ATF2, ARMCX4, FAR2P2, ARHGEF9, KCNIP1, HELZ, DCAF10, GPHN, CACNA2D2, ZDHHC21, ZMYND11, ZFYVE9, FOXP2, KIF5A, DIP2B, SIK3, ZNF41, DSCAM, USO1, SLC38A4, PAFAH1B1, RNF180, FAM167A,
ZDHHC2, CERS6, AFTPH, KIF13A, NUDT3, ZXDA, GOLM2, EFR3A, SEC31A, MAGI2, APPBP2, IDS, UBR1, VEZF1, KSR2, RCAN3, NCAM1, INVS, SERTM1, ABLIM1, ANKH, LRRC4, LMBRD2, CLIP4, SGSM1,
C1QTNF3-AMACR, ZNF280B, RAB3GAP1, KCNMA1, IGIP, PRKCE, ZHX1, CCSER2, MANEA, GPR158, KIF1B, CPNE4, TAOK1, DZIP3, ZBTB38, AKAP6, KCNC1, PBX3, SLC30A8, RP11-407N17.3, PPP4R4, SERINC3, SPTB, WNK3, PNMA2,
DOP1A, CIPC, HADHAP1, UFL1, DMXL1, FAM135B, FRS2, REV3L, ARCN1, LONP2, KCNAB1, MAP3K2, ZNF252P, NDUFS1, CHRNB2, CEP126, FAM171B, STXBP5L, PPP2R2B, TTBK2, CD46, OCRL, PJA2, TRIM33, MBD5
